increased compact bone mass
Mus musculus, Mouse Genome Informatics, Mammalian Phenotype annotations of single-gene genotypes

greater than normal total amount of compact bone tissue contained in the skeleton

Identifier: MP:0010961
Synonyms: increased cortical bone mass
Parent terms: is a increased bone mass; is a abnormal compact bone mass

Genes whose perturbation gives this phenotype (6):
- Gab2 (growth factor receptor bound protein 2-associated protein 2): Gab2<tm1Pngr>/Gab2<tm1Pngr> PMID:15750601
- Gsk3b (glycogen synthase kinase 3 beta): Gsk3b<tm1Jrw>/Gsk3b<+> PMID:17786208
- Nfe2 (nuclear factor, erythroid derived 2): Nfe2<tm1Sho>/Nfe2<tm1Sho> PMID:15005853
- Nos2 (nitric oxide synthase 2, inducible): Nos2<tm1Mrl>/Nos2<tm1Mrl> PMID:15777672
- Sost (sclerostin): Sost<tm1Paz>/Sost<tm1Paz> PMID:24225945
- Zfp467 (zinc finger protein 467): Zfp467<tm1.1(KOMP)Vlcg>/Zfp467<tm1.1(KOMP)Vlcg> PMID:33359894
